Organism: Danio rerio
Source: ZFIN single-gene phenotypes, by affected structure or process
Aspect: zebrafish anatomy

Genes whose perturbation gives this phenotype (6):
- homer2 (homer scaffold protein 2): (aplastic/hypoplastic) rw034Tg; rw037Tg + MO1-homer2 ZDB-PUB-140318-14; (malformed) rw034Tg; rw037Tg + MO1-homer2 ZDB-PUB-140318-14
- fgfr1a (fibroblast growth factor receptor 1a): (malformed) rw037Tg + MO1-fgfr1a ZDB-PUB-140318-14; (morphology) rw037Tg + MO1-fgfr1a ZDB-PUB-140318-14
- lrrn1 (leucine rich repeat neuronal 1): (aplastic/hypoplastic) rw034Tg; rw037Tg + MO1-lrrn1 ZDB-PUB-140318-14
- st8sia6 (ST8 alpha-N-acetyl-neuraminide alpha-2,8-sialyltransferase 6): (aplastic/hypoplastic) rw034Tg; rw037Tg + MO1-st8sia6 ZDB-PUB-140318-14
- dlx5a (distal-less homeobox 5a): (aplastic/hypoplastic) rw037Tg + MO1-dlx5a + MO3-dlx5a ZDB-PUB-140318-14
- si:ch211-170a17.1 (si:ch211-170a17.1): (aplastic/hypoplastic) rw034Tg; rw037Tg + MO1-lingo2a ZDB-PUB-140318-14

Further genes annotated to more specific terms (2):
- pkd2 (polycystic kidney disease 2)
- robo2 (roundabout, axon guidance receptor, homolog 2 (Drosophila))

Phenotype: olfactory bulb glomerulus
Multi-tissue structure part of the olfactory bulb  that  is roughly spheroidal and encircled by olfactory sensory neuron axons that formed an anatomically distinct stalk  connected to the olfactory nerve.
Identifier: ZFA:0005661
Parent terms: is a anatomical entity; is a multi-tissue structure; part of glomerular layer
Child terms with annotated genes: posteromedial glomerulus (1); maG1 (1)
